variegate porphyria
Xenopus tropicalis, Alliance of Genome Resources disease annotations

An autosomal dominant porphyria that is due to a deficiency of protoporphyrinogen oxidase (EC 1.3.3.4) in the LIVER, the seventh enzyme in the 8-enzyme biosynthetic pathway of HEME. Clinical features include both neurological symptoms and cutaneous lesions. Patients excrete increased levels of porphyrin precursors, COPROPORPHYRINS and protoporphyrinogen.

Identifier: DOID:4346
Synonyms: homozygous variegate porphyria; porphyria, South African type; porphyria variegata; PPOX deficiency; PPOX-related condition; protocoproporphyria
Parent terms: is a acute porphyria; is a Hepatic Porphyrias
Evidence codes: IEA electronic annotation

Associated genes (1):
- ppox (protoporphyrinogen oxidase): implicated via orthology, IEA based on HEM14 (Sce), PPOX (Hsa), Ppox (Mmu), ppox (Dre)
